# postsynapse to nucleus signaling pathway

Organism: Mus musculus
Source: miEAA, miRPathDB GO Biological process mature

microRNAs (1):
mmu-miR-16-5p
